# B cell homeostatic proliferation

Organism: Rattus norvegicus
Source: Gene Ontology annotations
Aspect: biological process
Evidence codes: ISO sequence orthology

The non-specific expansion of B cell populations within a whole or part of an organism to reach to a total number of B cells which will then remain stable over time in the absence of an external stimulus.

Genes annotated directly (2):
- Bax (BCL2 associated X, apoptosis regulator): acts upstream of or within, ISO
- Rag2 (recombination activating 2): acts upstream of or within, ISO

Identifier: GO:0002358
Synonyms: B lymphocyte homeostatic proliferation; B-cell homeostatic proliferation; B-lymphocyte homeostatic proliferation
Parent terms: is a B cell proliferation; part of homeostatic process
